Organism: Homo sapiens
Source: DSigDB
Evidence: ChEMBL activity

Targets (16):
- ATAD5 (ATPase family AAA domain containing 5): Potency 1835.6 nM
- ATG4B (autophagy related 4B cysteine peptidase): IC50 3730.0 nM
- BLM (BLM RecQ like helicase): Potency 794.3 nM
- EYA2 (EYA transcriptional coactivator and phosphatase 2): Potency 35481.3 nM
- GALK1 (galactokinase 1): Potency 1881.8 nM
- GAPDH (glyceraldehyde-3-phosphate dehydrogenase): Potency 2238.7 nM
- KDM4A (lysine demethylase 4A): AC50 1780.0 nM
- KDM4C (lysine demethylase 4C): AC50 424.5 nM
- L3MBTL1 (L3MBTL histone methyl-lysine binding protein 1): Potency 112.2 nM
- MPI (mannose phosphate isomerase): IC50 6088.0 nM
- NFE2L2 (NFE2 like bZIP transcription factor 2): Potency 2310.9 nM
- PTPN22 (protein tyrosine phosphatase non-receptor type 22): IC50 1240.0 nM
- PTPN7 (protein tyrosine phosphatase non-receptor type 7): IC50 1240.0 nM
- S1PR2 (sphingosine-1-phosphate receptor 2): IC50 1274.0 nM; IC50 1402.0 nM
- SMAD3 (SMAD family member 3): IC50 38.0 nM
- TP53 (tumor protein p53): Potency 3162.3 nM; Potency 1258.9 nM; Potency 1122.0 nM; Potency 1995.3 nM

Compound: GNF-Pf-2272
